Structure: hepatic portal vein
Species: Mus musculus
Database: Alliance of Genome Resources curated wild-type expression
Identifier: EMAPA:36895
Parent terms: is a portal vein
Aspect: anatomical structure

Genes expressed here (5):
- Acta2 (actin alpha 2, smooth muscle, aorta): (TS28, immunohistochemistry) PMID:21216305; (TS24, immunohistochemistry) PMID:21216305; 1 more
- Adgrg6 (adhesion G protein-coupled receptor G6): (TS28, knock-in reporter) PMID:31215653
- Cep164 (centrosomal protein 164): (TS28, knock-in reporter) PMID:31990917
- Jag1 (jagged 1): (TS23, immunohistochemistry) PMID:21216305
- Pecam1 (platelet/endothelial cell adhesion molecule 1): (TS26, immunohistochemistry) PMID:26926046; (TS28, immunohistochemistry) PMID:26926046
